diastrophic dysplasia
Caenorhabditis elegans, Alliance of Genome Resources disease annotations

An osteochondrodysplasia that has material basis in abnormal cartilage development due to mutations in the SLC26A2 gene which results in short limb dwarfism.

Identifier: DOID:14687
Synonyms: DD; Diastrophic dwarfism; DTD; SULFATE TRANSPORTER-RELATED OSTEOCHONDRODYSPLASIA
Parent terms: is a autosomal recessive disease; is a osteochondrodysplasia; is a Dwarfism
Evidence codes: IEA electronic annotation

Associated genes (4):
- sulp-3 (Sulfate permease family protein 3): implicated via orthology, IEA based on SLC26A2 (Hsa), Slc26a2 (Mmu)
- sulp-2 (STAS domain-containing protein): implicated via orthology, IEA based on SLC26A2 (Hsa), Slc26a2 (Mmu)
- sulp-4 (STAS domain-containing protein): implicated via orthology, IEA based on SLC26A2 (Hsa), Slc26a2 (Mmu)
- sulp-5 (STAS domain-containing protein): implicated via orthology, IEA based on SLC26A2 (Hsa), Slc26a2 (Mmu)
